Organism: Mus musculus
Source: Mouse Genome Informatics, Mammalian Phenotype annotations of single-gene genotypes

Genes whose perturbation gives this phenotype (12):
- Apex1 (apurinic/apyrimidinic endonuclease 1): Apex1<tm1Ecf>/Apex1<+> PMID:11454706
- Cul9 (cullin 9): Cul9<tm1.2Yxi>/Cul9<tm1.2Yxi> PMID:21487039
- Ercc2 (excision repair cross-complementing rodent repair deficiency, complementation group 2): Ercc2<tm1Jmch>/Ercc2<tm2(ERCC2)Jhjh> PMID:17020410; Ercc2<tm2(ERCC2)Jhjh>/Ercc2<tm2Jmch> PMID:17020410
- Hipk1 (homeodomain interacting protein kinase 1): Hipk1<tm1Hko>/Hipk1<tm1Hko> PMID:16537918
- Hipk2 (homeodomain interacting protein kinase 2): Hipk2<tm1Hko>/Hipk2<tm1Hko> PMID:16537918
- Irf3 (interferon regulatory factor 3): Irf3<tm1Ttg>/Irf3<tm1Ttg> PMID:19617565
- Jun (Jun proto-oncogene, AP-1 transcription factor subunit): Jun<tm2.1Wag>/Jun<tm2.1Wag> PMID:10080190
- Pmaip1 (phorbol-12-myristate-13-acetate-induced protein 1): Pmaip1<tm1Ttg>/Pmaip1<tm1Ttg> PMID:12952892
- Rchy1 (ring finger and CHY zinc finger domain containing 1): Rchy1<tm1.1Raz>/Rchy1<tm1.1Raz> PMID:21791603
- Shc1 (src homology 2 domain-containing transforming protein C1): Shc1<tm1Pgp>/Shc1<tm1Pgp> PMID:10580504
- Trp53 (transformation related protein 53): Trp53<tm1Sia>/Trp53<tm1Sia> PMID:12952892; Trp53<tm1Tyj>/Trp53<tm1Tyj> PMID:21487039; Trp53<tm1Xu>/Trp53<tm1Xu> PMID:12909629; 6 more
- Xpa (xeroderma pigmentosum, complementation group A): Xpa<tm1Gvh>/Xpa<tm1Hvs> PMID:22174697

Phenotype: decreased cellular sensitivity to ultraviolet irradiation induced cell death
reduced incidence of cell death following exposure to ultraviolet irradiation
Identifier: MP:0008411
Synonyms: decreased cellular susceptibility to ultraviolet irradiation; increased cellular resistance to ultraviolet irradiation; reduced cellular sensitivity to ultraviolet irradiation
Parent terms: is a decreased sensitivity to induced cell death
